microRNA set: gamma-tubulin small complex (GO:0008275)
Species: Homo sapiens
Database: miEAA, GO Annotations indirect mature

microRNAs (14):
hsa-miR-1236-3p, hsa-miR-15a-5p, hsa-miR-16-5p, hsa-miR-193b-3p, hsa-miR-197-3p, hsa-miR-3160-5p, hsa-miR-412-3p, hsa-miR-4753-3p, hsa-miR-4768-5p, hsa-miR-6515-3p, hsa-miR-6754-3p, hsa-miR-6809-3p, hsa-miR-6833-3p, hsa-miR-6837-3p
